Gene set: PMC3806867-pone.0077232.s004.xlsx-VENNTURE Gene List DOWN-28
Species: Homo sapiens
Database: Enrichr library Rummagene signatures
Study: PMC3806867
Set type: gene sets mined from supplementary tables of open-access papers
Resource: https://rummagene.com/

Labelled down (15):
FAM20C, DHCR7, MARCHF4, CHST14, GJB3, CCN2, TSPAN4, FZD2, EEF1A2, FGFBP1, BCL2L1, ETV4, TRIOBP, CDA, KCNJ4
